# FLI1 (Fli-1 proto-oncogene, ETS transcription factor) (part 4 of 7)

Organism: Homo sapiens
Source: UniBind robust binding sites
Method: ChIP-seq peaks with a well-placed motif match, within 1000 bases of a transcription start site; from most of the collection's experiments

Genes with a site, most supported first, continued:
PIMREG, BCL6B, ASGR2, ACADVL, CLDN7, SLC2A4, ACAP1, PLSCR3, CHRNB1, TNFSF12, TNFSF12-TNFSF13, EFNB3, CNTROB, TRAPPC1, ENSG00000214999, VAMP2, ENSG00000263620, AURKB, LINC00324, CTC1, RANGRF, MYH10, GAS7, ZNF18, ENSG00000289910,
ELAC2, AC005224.1, NCOR1, PIGL, LINC02090, RASD1, ENSG00000274836, GID4, ATPAF2, SMCR8, TOP3A, B9D1, MAPK7, MFAP4, WSB1, TMEM97, UNC119, SPAG5, ENSG00000227543, PROCA1, TLCD1, PHF12, ENSG00000263370, NSRP1, AC104984.2,
hsa-mir-423, MIR423, MIR3184, CRLF3, ENSG00000277511, RHBDL3, C17orf75, ENSG00000266718, AC079336.1, LIG3, AC022706.1, SLFN11, ENSG00000267321, ZNHIT3, ENSG00000275613, SOCS7, MIR4734, AC006449.6, CISD3, LOC100287808, PCGF2, PSMB3, LASP1, RPL19, CDK12,
MIEN1, MSL1, ENSG00000278954, JUP, CNP, COASY, TUBG1, RETREG3, AC100793.2, VAT1, ATXN7L3-AS1, UBTF, ITGA2B, GPATCH8, KIF18B, ENSG00000267334, FMNL1, ENSG00000267121, SPATA32, PLEKHM1, EFCAB13, TBX21, HOXB7, PRAC2, ENSG00000273750,
AC005920.4, NOG, AKAP1, MSI2, AC015813.4, ENSG00000280233, DYNLL2, DYNLL2-DT, MPO, MIR142, PRR11, SKA2, YPEL2, ENSG00000278863, DHX40, TUBD1, RPS6KB1, RNFT1, RNFT1-DT, CHCT1, APPBP2, ENSG00000259349, INTS2, ENSG00000279369, TCAM1P,
CD79B, ENSG00000285947, MILR1, SMURF2, ENSG00000291117, ENSG00000237854, LOC124904048, ENSG00000291214, KCNJ2, KCNJ2-AS1, ENSG00000227036, AC097641.2, CD300A, CD300C, CD300LF, NHERF1, ENSG00000266036, MIR3615, FDXR, SLC16A5, NUP85, MRPS7, GGA3, SLC25A19, ENSG00000228007,
GALK1, UNK, MIR4738, UBALD2, LOC112268198, ENSG00000279572, TMC6, TMC8, SCAT1, USP36, CBX2, CCDC40, TBC1D16, SLC26A11, SGSH, RNF213, LOC124904076, TEPSIN, NDUFAF8, TMEM105, ENSG00000289182, RAC3, LINC01970, TEX19, AC132938.2,
RAB40B, ENSG00000289945, TBCD, METRNL, SMCHD1, CBX3P2, LPIN2, TGIF1, GAPLINC, AP002478.2, RAB12, NDUFV2, ENSG00000265257, ENSG00000288939, ENSG00000263627, NAPG, PTPN2, ROCK1, ESCO1, NPC1, ANKRD29, TTC39C, TTC39C-AS1, ZNF521, AQP4-AS1,
DTNA, ENSG00000267583, RPRD1A, SMAD2, ENSG00000286583, ENSG00000278983, ENSG00000279629, DYM, MEX3C, AC105105.1, AC105094.2, RELCH, PIGN, ZCCHC2, BCL2, ENSG00000264845, TIMM21, FBXO15, ENSG00000266256, TXNL4A, RBFA, AC090360.1, ADNP2, MIER2, GZMM,
FSTL3, PRSS57, ENSG00000267530, LOC101928450, R3HDM4, ARID3A, AC004528.2, CNN2, ARHGAP45, ATP5F1D, FAM174C, PCSK4, PLK5, AC027307.1, TCF3, ATP8B3, LMNB2, AC092068.1, MIR7850, ZNF555, TLE2, TLE5, NCLN, SMIM24, MFSD12,
AC005786.2, PIP5K1C, MATK, SHD, SH3GL1, PLIN5, LRG1, ENSG00000267385, ENSG00000290068, PLIN3, DUS3L, KHSRP, DENND1C, CD70, TNFSF14, VAV1, TIMM44, AC010336.8, ENSG00000289255, AC022146.2, PRAM1, ENSG00000283108, ENSG00000196605, P2RY11, ENSG00000167807,
FDX2, RAVER1, AC114271.1, ATG4D, SLC44A2, DNM2, MIR638, TMED1, C19orf38, KANK2, RAB3D, ZNF653, ENSG00000267477, ELOF1, ACP5, ZNF627, ZNF833P, ZNF433-AS1, ENSG00000286098, ZNF20, ENSG00000213297, ZNF625, ZNF799, ENSG00000268744, ENSG00000268870,
RNASEH2A, FARSA, YJU2B, MRI1, PODNL1, DCAF15, RFX1, AC022098.4, MISP3, MIR1199, PRKACA, SMIM46, ADGRL1, PKN1, DNAJB1, ADGRE2, SYDE1, WIZ, RASAL3, CYP4F36P, ENSG00000269243, AC008764.5, AC008764.7, DDA1, PLVAP,
BST2, BISPR, SLC27A1, PGLS, PGLS-DT, MAP1S, FCHO1, B3GNT3, JAK3, RPL18A, ENSG00000273654, IL12RB1, MAST3, AC005759.1, PDE4C, LSM4, PGPEP1, LRRC25, FKBP8, UPF1, NR2C2AP, ZNF101, ZNF14, ENSG00000266904, ZNF56P,
ZNF85, ZNF431, ZNF738, ZNF493, ZNF43, ZNF254, UQCRFS1, UQCRFS1-DT, C19orf12, ENSG00000289030, URI1, ZNF507, CEP89, FAAP24, AC008738.1, KCTD15, GRAMD1A, ENSG00000269303, SCN1B, USF2, CD22, ENSG00000288731, ENSG00000289246, HAUS5, HAUS5-DT,
KMT2B, IGFLR1, HCST, LRFN3, ENSG00000280023, CAPNS1, ZNF567, ENSG00000225975, ZNF790, ZNF585A, ZNF585B, ZNF573, ENSG00000267422, SIPA1L3, WDR87, AC005625.1, SPRED3, RASGRP4, RINL, SIRT2, NFKBIB, CCER2, SARS2, MRPS12, SAMD4B,
AC011445.2, DYRK1B, ZNF780B, SERTAD3, SHKBP1, AXL, TGFB1, DMAC2, POU2F2, ENSG00000254887, GSK3A, ENSG00000279539, ERF, ENSG00000268643, MEGF8, ENSG00000213904, PHLDB3, XRCC1, PINLYP, IRGQ, ZNF576, SRRM5, ZNF221, ZNF155, ZNF222,
ENSG00000267022, ENSG00000267144, ZNF234, ENSG00000289428, ZNF233, ZNF235, PVR, NECTIN2, PPP1R37, ENSG00000267348, MARK4, PPP1R13L, POLR1G, RTN2, VASP, GPR4, GIPR, MYPOP, CCDC61, PNMA8C, ENSG00000279161, DACT3, DACT3-AS1, AP2S1, SAE1,
C5AR2, MEIS3, BICRA, AC010519.1, BICRA-AS2, SYNGR4, TMEM143, KDELR1, SPHK2, RPL18, SEC1P, PPP1R15A, FTL, GYS1, RUVBL2, SAXO3, PPFIA3, C19orf73, AC011450.1, RPL13A, RPS11, RCN3, PRMT1, FUZ, Metazoa_SRP,
POLD1, SIGLECL1, SIGLEC6, ZNF350, ZNF615, ZNF432, AC011468.5, ZNF841, ZNF616, ZNF610, ZNF808, ZNF888, ENSG00000269646, ZNF321P, ZNF816, ZNF816-ZNF321P, ENSG00000291131, ZNF761, TPM3P9, ZNF331, OSCAR, NDUFA3, PRPF31, TFPT, TMC4,
ENSG00000249189, RDH13, AC010327.8, SYT5, ZNF628, ENSG00000269859, NAT14, ZNF580, LINC01864, ZSCAN5A, ZSCAN5A-AS1, ZNF582, ZNF582-DT, ZFP28, ZFP28-DT, ZNF470, ZNF470-DT, ZNF264, ZNF543, ZNF419, ENSG00000268107, ZIK1, ZNF211, ZNF551, ENSG00000269026,
ZNF776, ZNF587B, ZNF417, ENSG00000269476, ZNF8-ERVK3-1, ZNF8-DT, ZNF8, RPS5, MIR4754, ZNF324, RSAD2, CMPK2, ENSG00000290050, AC093904.4, YWHAQ, KLF11, RRM2, HPCAL1, LOC101929691, E2F6, LPIN1, AC009486.1, SMC6, GEN1, RDH14,
LINC01376, MIR4757, ENSG00000235911, LAPTM4A, ENSG00000223734, ENSG00000235497, TP53I3, ENSG00000232963, CENPO, PTRHD1, DNMT3A, ENSG00000289567, RAB10, HADHA, HADHB, ADGRF3, AC013403.2, LINC01460, MRPL33, CLIP4, ALK, LBH, YIPF4, TTC27, FEZ2,
STRN, SULT6B1, CEBPZOS, PRKD3, PIRAT1, RNU6-951P, AC013480.1, EML4, EML4-AS1, ZFP36L2, DYNC2LI1, RHOQ, ATP6V1E2, CRIPT, PIGF, SOCS5, ENSG00000222005, TTC7A, MCFD2, MSH2, MSH6, FBXO11, LOC100506235, ENSG00000289627, AC007100.1,
ENSG00000228590, REL, REL-DT, SANBR, XPO1, UGP2, PELI1, AC012368.1, LINC00309, ENSG00000288932, LGALSL, ENSG00000223935, ENSG00000226756, SERTAD2, ENSG00000288986, RAB1A, LOC105369167, RN7SL635P, ENSG00000214533, PNO1, DNAAF10, ARHGAP25, MXD1, TIMCC, AC022201.2,
ADD2, NAGK, AC007881.3, PAIP2B, ZNF638, MTHFD2, WBP1, TTC31, CCDC142, PCGF1, HK2, SUCLG1, ENSG00000289076, TMSB10, AC022210.2, ENSG00000290085, AC062037.3, MAT2A, PARTICL, VAMP5, TMEM150A, ATOH8, ST3GAL5, ENSG00000232504, POLR1A,
PTCD3, IGKV2-30, DUSP2, AC021188.1, NCAPH, TMEM131, AC079447.1, C2orf15, NPAS2, ENSG00000289077, TBC1D8, TBC1D8-AS1, CNOT11, CREG2, IL18RAP, ENSG00000234177, NCK2, SH3RF3, ENSG00000259863, MTLN, ENSG00000278962, SLC20A1, ENSG00000237753, LOC124907871, PSD4,
CCDC93, ENSG00000279227, RPL17P15, RPS17P7, GYPC, ERCC3, AC068282.1, MYO7B, GPR17, POLR2D, PTPN18, FAM168B, PLEKHB2, LCT-AS1, MCM6, DARS1-AS1, CXCR4, ARHGAP15, ZEB2, ACVR2A, ARL6IP6, PRPF40A, LY75, LY75-CD302, MIR4785,
DPP4, AC008063.2, AC019197.1, XIRP2, B3GALT1, AC073050.1, SSB, GAD1, AC007405.2, CYBRD1, HAT1, ITGA6, MAP3K20, CDCA7, LOC100289479, AC016737.2, LINC01960, GPR155, ENSG00000226853, WIPF1, ATF2, MIR933, AC096649.1, ATP5MC3, HOXD9,
HAGLR, IFT70B, CHROMR, PLEKHA3, ENSG00000237298, ENSG00000287149, SESTD1, ITGA4, ENSG00000260742, PDE1A, CALCRL, GULP1, NEMP2, NEMP2-DT, NAB1, STAT4, NABP1, ENSG00000288900, ENSG00000225979, MARS2, SATB2, SATB2-AS1, SPATS2L, CASP10, MTND5P25,
NOP58, BMPR2, ICA1L, CMKLR2, AC008269.1, ENSG00000237892, KLF7, AC007879.2, CCNYL1, KANSL1L, MREG, LINC01963, MARCHF4, AC098820.3, ENSG00000287498, AAMP, TTLL4, ZFAND2B, TUBA4A, DNAJB2, ENSG00000232789, DNPEP, DNPEP-AS1, RNF228, ACSL3,
WDFY1, ENSG00000286239, MRPL44, SERPINE2, CUL3, SP110, ENSG00000230385, ENSG00000235013, ENSG00000237126, EFHD1, DGKD, AC013726.1, ACKR3, COPS8, COPS8-DT, LOC105373953, SCLY, ESPNL, HES6, D2HGDH, ENSG00000233806, NRSN2, TBC1D20, CSNK2A1, SDCBP2-AS1,
NSFL1C, ENSG00000226644, ENSG00000286022, AL121899.4, ENSG00000241690, C20orf141, RN7SL555P, DNAAF9, ENSG00000274949, CDS2, CHGB, LAMP5, LAMP5-AS1, ANKEF1, AL050403.2, JAG1, AL158042.1, AL161938.1, SPTLC3, TASP1, BFSP1, RRBP1, SNX5, MGME1, ZNF133,
DZANK1, POLR3F, RIN2, THBD, LINC03125, CST9, CST3, CST7, NINL, NANP, ZNF337-AS1, ZNF337, ENSG00000226465, FRG1CP, ENSG00000291100, FRG1BP, MCTS2, TPX2, ENSG00000289492, TTLL9, HCK, RNA5SP482, C20orf203, COMMD7, ENSG00000285382,
CBFA2T2, ZNF341, LOC124904890, RALY, RALY-AS1, AHCY, PIGU, ACSS2, MMP24OS, ENSG00000230155, AL035420.3, SAMHD1, MROH8, RPN2, CTNNBL1, TOP1, MYBL2, OSER1, OSER1-DT, TOMM34, TNNC2, SNX21, PLTP, MMP9, ELMO2,
ZNF334, NCOA3, CSE1L, CSE1L-DT, STAU1, ZFAS1, SPATA2, PTPN1, PARD6B, ADNP-AS1, NFATC2, VAPB, GNAS, PRELID3B, LSM14B, ENSG00000289236, PSMA7, SS18L1, ENSG00000130703, FNDC11, HELZ2, AL121845.4, ENSG00000290226, UCKL1, SAMD10,
MIR6813, OPRL1, RGS19, ENSG00000286146, LOC105377134, LOC105372738, AP000477.2, MIR155HG, MIR155, ADAMTS1, ENSG00000231236, HEMK2, SOD1, ENSG00000234509, AP000290.1, ENSG00000223799, IL10RB, DONSON, LOC124905013, RCAN1, ENSG00000159216, LINC01436, SETD4, ENSG00000236677, CBR3,
CBR3-AS1, DOP1B, CHAF1B, DYRK1A, AP001437.1, AP001437.2, ETS2, ENSG00000235888, PSMG1, AF129408.1, MX2, UMODL1-AS1, PDE9A, PKNOX1, RRP1, PWP2, TRPM2, UBE2G2, ENSG00000236519, PTTG1IP, ENSG00000289009, ITGB2, ITGB2-AS1, PICSAR, ADARB1,
POFUT2, ENSG00000223768, ENSG00000288842, SLC19A1, C21orf58, PCNT, PRMT2, CECR2, LINC00528, PEX26, AC016027.1, ENSG00000288683, RPL8P5, RTN4R, KLHL22, SNAP29, PI4KA, LZTR1, AC002470.1, YDJC, SDF2L1, LOC107985532, MIR301B, ENSG00000289564, MAPK1,
ENSG00000233720, PRAME, PRAME-AS, AC244250.1, LOC124905170, RAB36, ADORA2A, SGSM1, LRP5L, SEZ6L, LOC105372971, ASPHD2, AL020994.1, PITPNB, TTC28-AS1, ENSG00000277460, CHEK2, HSCB, XBP1, ZNRF3-AS1, OSM, ENSG00000289888, RNF215, DUSP18, MORC2,
TUG1, SMTN, ENSG00000227813, YWHAH, YWHAH-AS1, AL008719.1, ENSG00000230866, RFPL2, MB, Z95114.4, MYH9, MPST, TST, ENSG00000231467, IL2RB, C1QTNF6, CYTH4, MFNG, LGALS2, SH3BP1, ENSG00000285304, LGALS1, TRIOBP, MIR658, MICALL1,
POLR2F, C22orf23, POLR2F-AS1, PICK1, PLA2G6, MAFF, CSNK1E, NPTXR, APOBEC3H, LOC124905119, SYNGR1, GRAP2, TMA7B, ENSG00000261202, ENSG00000272834, L3MBTL2, ZC3H7B, TEF, PMM1, TCF20, ENSG00000182057, LOC101927344, TSPO, EFCAB6, EFCAB6-DT,
PARVB, RTL6, AL008718.2, PPARA, GTSE1, GTSE1-DT, CERK, ENSG00000226954, BRD1, PIM3, MIR6821, MOV10L1, SELENOO, TRABD-AS1, HDAC10, MAPK12, CRBN, SETMAR, ITPR1-DT, ARL8B, TTLL3, CRELD1, AC022007.1, TATDN2, ENSG00000272410,
ENSG00000289763, GHRL, LOC102723663, IQSEC1, LINC00620, CHCHD4, TMEM43, ENSG00000228242, ENSG00000290044, MRPS25, AC090948.2, RFTN1, PLCL2, SATB1, ENSG00000228956, NGLY1, SLC4A7, EOMES, H3P11, STT3B, ENSG00000288926, OSBPL10-AS1, OSBPL10, ZNF860, CMTM8,
AC097639.1, CCR4, CLASP2, PDCD6IP, PDCD6IP-DT, PLCD1, MYD88, AC099541.1, TRAK1, SS18L2, CCDC13, HIGD1A, ENSG00000280571, ANO10, ZNF502, ENSG00000252410, LIMD1, SACM1L, ENSG00000230530, CCR1, DHX30, CAMP, PLXNB1, UCN2, SLC26A6,
PRKAR2A, PRKAR2A-AS1, C3orf62, NICN1, ENSG00000283189, TRAIP, CAMKV, SLC38A3, LINC03143, RASSF1, RASSF1-AS1, AC096920.1, RAD54L2, ABHD14A, ENSG00000285685, POC1A, PPP2R5CP, PRKCD, TKT, SELENOK, ENSG00000289063, WNT5A, ARHGEF3, SPATA12, APPL1,
HESX1, DENND6A, DENND6A-DT, SLMAP, RPP14, HTD2, PDHB, THOC7, KBTBD8, AC020655.1, LOC105377155, LINC00877, FAM86DP, LINC02018, ROBO1, LINC02050, CHMP2B, PROS1, CPOX, ENSG00000239445, CBLB, ENSG00000288848, ENSG00000242759, BBX, IFT57,
CD200, CD200R1, GTPBP8, AC074044.1, NAA50, ATP6V1A, AC108693.2, AC093010.2, ZBTB20-AS5, ADPRH, ENSG00000272967, GSK3B, NDUFB4, RABL3, GTF2E1, HCLS1, SEC22A, ADCY5, ENSG00000239523, KALRN, ENSG00000244286, FAM86JP, LINC02614, AC092903.2, ALG1L1P,
SLC41A3, SLC41A3-AS1, LOC105374088, ENSG00000288769, MIR6825, TPRA1, ABTB1, EEFSEC, ENSG00000244300, LOC124900558, ACAD9, HMCES, AC137695.3, MBD4, IFT122, ALG1L2, NPHP3, NPHP3-AS1, NPHP3-ACAD11, RYK, MSL2, STAG1, STAG1-DT, SLC35G2, DBR1,
NME9, ATP1B3, PLS1, SLC9A9, ENSG00000279320, HPS3, RNF13, AC117386.1, TSC22D2, P2RY14, AADACP1, LXN, RARRES1, LOC100287290, AC092943.2, SCHIP1, IFT80, SMC4, LRRC34, LRRIQ4, SEC62, FHL1P1, GPR160, SKIL, ENSG00000279673,
ENSG00000287899, ECT2, TBL1XR1, RPL29P34, PLA2G10P1, DCUN1D1, B3GNT5, SNHG33, PARL, RPSAP31, ENSG00000283765, POLR2H, VPS8, IGF2BP2, DNAJB11, TBCCD1, ENSG00000197099, GPS2P2, BCL6, FGF12, MB21D2, LOC102724877, ENSG00000225742, ATP13A3, APOD,
ENSG00000260261, TM4SF19, ENSG00000273331, PIGX, CEP19, PAK2, MELTF-AS1, DLG1, FYTTD1, ZNF718, ZNF876P, ZNF141, ENSG00000248564, AC079140.6, DGKQ, ENSG00000273179, CTBP1, CTBP1-DT, TACC3, TMEM129, LETM1, NICOL1, MXD4, NOP14, GRK4,
HTT, HTT-AS, CYTL1, MAN2B2, TBC1D14, GRPEL1, RNA5SP152, FAM86KP, SLC2A9-AS1, SLC2A9, NKX3-2, FBXL5, MED28, MED28-DT, ENSG00000289201, SEPSECS, ENSG00000281501, RBPJ, ARAP2, ARAP2-AS1, TBC1D1, TLR1, TLR6, WDR19, ENSG00000249207,
LIAS, RPL9, SMIM14, SMIM14-DT, ENSG00000205794, RNA5SP160, GNPDA2, COMMD8, LOC107986277, TEC, USP46, USP46-DT, SNORA26, DANCR, LOC107986281, MIR4449, LNX1, SRD5A3, ENSG00000288695, TMEM165, SRD5A3-AS1, CRACD, SRP72, ENSG00000289393, POLR2B,
IGFBP7-AS1, AC105390.1, STAP1, AC009570.1, DCK, AREG, SCARB2, FAM47E, CNOT6L, ENSG00000289379, BMP2K, BMP2K-DT, KPNA2P1, SCD5, COPS4, MAPK10, C4orf36, PPM1K, PPM1K-DT, FAM13A, TIGD2, SNCA, SNCA-AS1, UNC5C, ENSG00000271474,
METAP1, PPP3CA, PPP3CA-DT, RPL21P49, SLC9B1, SLC9B2, TBCK, AIMP1, CYP2U1-AS1, CYP2U1, RPL34, RPL34-DT, OSTC, SNHG8, SNORA24, ENSG00000230671, ENSG00000291201, METTL14, METTL14-DT, PRDM5, ANXA5, CCNA2, ENSG00000251526, ANKRD50, ENSG00000289869,
ENSG00000248394, JADE1, NDUFC1, NAA15, ENSG00000145391, MGST2, ENSG00000290022, SCOC, CLGN, TBC1D9, ENSG00000273472, IL15, LSM6, ARHGAP10, RN7SL254P, DCLK2, LRBA, LINC02273, TMEM154, ENSG00000288637, MND1, TLR2, PLRG1, MAP9, CTSO,
GASK1B-AS1, TMEM144, KLHL2, SPOCK3, DDX60L, SH3RF1, HPF1, ENSG00000198948, AADAT, FBXO8, CEP44, SPATA4, AGA, AC020551.1, ING2, ING2-DT, STOX2, ENSG00000249096, AC099343.2, IRF2-DT, AC099343.4, PRIMPOL, ACSL1, ENSG00000286256, MIR3945HG,
LOC124900931, ICE1, ICE1-DT, TENT4A, OTULIN, OTULIN-DT, ANKH, ENSG00000272057, RETREG1-AS1, LINC02218, MTMR12, AMACR, ENSG00000289791, C1QTNF3, DNAJC21, SPEF2, WDR70, OSMR, ENSG00000249740, RICTOR, ENSG00000289196, ENSG00000248668, ANXA2R-AS1, HMGCS1, NNT,
ENSG00000248092, MRPS30, MRPS30-DT, PARP8, ENSG00000289056, ITGA2, ITGA2-AS1, GZMOP, GZMA, CCNO, CCNO-DT, SLC38A9, GAPT, ZSWIM6, ENSG00000288936, KIF2A, ENSG00000248288, CCNB1, AC010273.2, ANKRA2, UTP15, HMGCR, AC008897.2, IQGAP2-AS1, HMGB1P35,
TBCA, AP3B1, SCAMP1, SCAMP1-AS1, HOMER1, SERINC5, ENSG00000288741, FAM151B, FAM151B-DT, LINC03195, AC026726.1, SLF1, KIAA0825, AC025766.1, ENSG00000250362, ELL2, FABP5P5, CAST, AC020900.1, RIOK2, AC008883.3, CHD1, LOC100289230, FBXL17, ENSG00000286503,
HSD17B4, ZNF474, ENSG00000247311, SNCAIP, SNX24, GRAMD2B, C5orf63, ENSG00000279446, CHSY3, LYRM7, SEPTIN8, AFF4, AFF4-DT, ENSG00000279691, TCF7, UBE2B, ENSG00000273345, JADE2, KLHL3, FAM13B, ENSG00000246323, ENSG00000120709, CDC25C, KDM3B, ENSG00000289267,
SIL1, MATR3, SPATA24, SMIM33, LOC124900193, ANKHD1, ANKHD1-DT, ANKHD1-EIF4EBP3, RPL36P11, PCDHGC3, PCDHGC5, RELL2, HDAC3, FCHSD1, ENSG00000289478, AC005740.4, SPRY4, LINC01844, ENSG00000249881, PPP2R2B, ENSG00000275871, MIR143, MIR378A, ENSG00000241907, SYNPO,
MYOZ3, ENSG00000250309, DCTN4, ZNF300, GM2A, SPARC, ATOX1, LARP1, MRPL22, SOX30, C5orf52, LSM11, IL12B, ENSG00000249738, TTC1, GABRB2, ENSG00000254186, CCNG1, DOCK2, KCNIP1, FGF18, FBXW11, ENSG00000288799, LOC105377730, ENSG00000289170,
ATP6V0E1, HRH2, CLTB, RNF44, GRK6, PRR7, ENSG00000246334, DDX41, TMED9, NHP2, ENSG00000289726, ENSG00000289390, PHYKPL, RN7SL646P, ZNF354C, RUFY1, HMGB3P22, MAML1, LTC4S, TBC1D9B, MAPK9-DT, CNOT6, ENSG00000233937, TRIM52, ENSG00000248275,
DUSP22, ENSG00000287265, AL357054.4, WRNIP1, AL138831.2, ENSG00000288904, AL162718.3, CDYL, RPP40, ENSG00000288860, SSR1, SNRNP48, NEDD9, HIVEP1, LINC02530, PHACTR1, LOC100130357, ENSG00000145979, ENSG00000289257, MCUR1, RNU6-1114P, ATXN1, ENSG00000229931, ENSG00000289863, DEK,
RNF144B, LOC105374971, ALDH5A1, ENSG00000288851, GMNN, RIPOR2, AL133268.2, CMAHP, CARMIL1, SLC17A2, LINC02980, HFE, H4C6, H3C7, BTN3A2, BTN2A1, HCG11, GUSBP2, H2BC11, ENSG00000290009, LINC01012, H2BC13, H2AC13, ENSG00000217862, H4C11,
H2BC15, H2AC15, H3C12, ENSG00000176933, SCAND3, SCAND3-AS1, ABCF1, ENSG00000290047, ATAT1, MDC1, TUBB, FLOT1, ENSG00000272273, SFTA2, ENSG00000233529, HCG27, AL662844.4, ENSG00000228432, HLA-B, AL671883.3, ENSG00000288587, C6orf47, ABHD16A, VARS1, LSM2,
FKBPL, PPT2, PPT2-EGFL8, LOC100507547, ENSG00000285085, GPSM3, PSMB8-AS1, PSMB8, PSMB9, LINC03219, ENSG00000289559, HLA-DMB, AL645941.1, HCG25, ENSG00000289975, TAPBP, PHF1, SYNGAP1, ZBTB9, ENSG00000274259, NUDT3, ANKS1A, ZNF76, PPARD, CLPSL2,
ENSG00000224666, CDKN1A, DINOL, PPIL1, PI16, MTCH1, FGD2, RNF8, ENSG00000229559, ZFAND3-DT, BTBD9, SAYSD1, KIF6, TUBBP9, MDFI, FRS3, TAF8, MRPS10, TBCC, BICRAL, SRF, ENSG00000245261, CRIP3, ABCC10, XPO5,
POLH, VEGFA, AL136131.3, ENSG00000231881, SLC29A1, SLC35B2, CDC5L, RUNX2, RCAN2, PAQR8, LOC730101, TMEM14A, BEND6, KIAA1586, ZNF451, PRIM2, SCAT8, ENSG00000230910, LMBRD1, B3GAT2, OGFRL1, KCNQ5, MIR4282, ENSG00000229862, IRAK1BP1,
PHIP, AL356776.2, LCA5, AL391840.3, BCKDHB, PRSS35, CEP162, TBX18, SNHG5, LOC124901355, AKIRIN2, ENSG00000287789, LIN28B, LIN28B-AS1, ENSG00000290011, RNU6-1106P, PREP, ENSG00000286084, PRDM1, SCML4, ZBTB24, ZBTB24-DT, FIG4, AK9, AMD1,
TUBE1, FAM229B, ENSG00000237234, ENSG00000281613, SOCS5P5, MROCKI, LINC02880, HDAC2, DSE, CALHM6, RSPH4A, ZUP1, DCBLD1, GOPC, MCM9, AL137009.1, ENSG00000218180, SMPDL3A, RNF146, ARHGAP18, EPB41L2, MED23, ENPP3, ENPP1, STX7,
HBS1L, LOC124901405, MYB, AHI1, AHI1-DT, MAP7-AS1, MAP3K5, HEBP2, ENSG00000215878, REPS1, ABRACL, TXLNB, ENSG00000234147, FUCA2, PLAGL1, AL024474.2, RAB32, AL138916.1, KATNA1, NUP43, LRP11-AS1, PPP1R14C, AL450344.3, IPCEF1, SCAF8,
LOC115308161, AL355297.2, MIR4466, TMEM242, ENSG00000271040, AL117344.2, SNX9, SYNJ2, SRP72P2, AL627422.2, RSPH3, TAGAP-AS1, TCP1, IGF2R, LPAL2, AL590302.1, ENSG00000112541, LINC00602, HNRNPA1P49, CEP43, Z94721.1, MIR3939, ENSG00000272980, Z94721.3, AL603783.1,
LOC101929614, LOC102724511, LOC105378153, ENSG00000227508, DLL1, PDGFA-DT, SUN1, COX19, CHLSN, ELFN1-AS1, TTYH3, ENSG00000288792, GNA12, ENSG00000287541, PAPOLB, ENSG00000290091, AC092171.4, AC006483.2, GRID2IP, PHF14, THSD7A, TMEM106B, BZW2, HDAC9, AC002480.2,
NUP42, MALSU1, ENSG00000289109, RPS2P32, FAM221A, AC006026.3, LINC02981, HOXA6, HOXA7, HOXA10, ENSG00000278020, ENSG00000278592, AC004549.1, CREB5, CPVL, CHN2, AC004593.2, ENSG00000225264, DPY19L2P3, ENSG00000227014, GGCT, MINDY4, NT5C3A, BBS9, ENSG00000228015,
MATCAP2, ANLN, AOAH, GPR141, ENSG00000290149, EPDR1, STARD3NL, ENSG00000106540, INHBA, ENSG00000289403, ENSG00000290065, PSMA2, MRPL32, ENSG00000256646, POLR2J4, ENSG00000273432, ENSG00000290872, MIR6838, ZMIZ2, ENSG00000290107, LINC03209, LINC03211, TNS3, IKZF1, FIGNL1,
ENSG00000290114, AC099681.2, CCT6A, PSPH, ZNF736, ZNF680, ZNF107, ZNF138, CCT6P1, LINC03006, CCT6A2P, LINC00174, LINC03011, LOC105375344, CT66, POM121, ENSG00000225969, METTL27, LIMK1, EIF4H, AC211433.2, HIP1, RHBDD2, TMEM120A, HSPB1,
YWHAG, SEMA3A, CROT, TP53TG1, ENSG00000273623, ENSG00000276185, AC003991.1, STEAP1, FZD1, VPS50, GNG11, BET1, CASD1, ENSG00000231170, SLC25A13, SEM1, ARPC1A, ENSG00000284292, LOC105375421, PTCD1, CPSF4, TRIM4, TAF6, CNPY4, MBLAC1,
AC073842.2, TRAPPC14, ZCWPW1, MEPCE, POP7, SLC12A9, SLC12A9-AS1, UFSP1, CUX1, SH2B2, NAMPT, NAMPT-AS1, BCAP29, AC004839.2, DNAJB9, THAP5, SAMTOR, SMIM30, ENSG00000289630, MDFIC, TFEC, ENSG00000004866, ING3, AASS, ENSG00000234418,
GPR37, GRM8, ENSG00000289434, RBM28, RNU7-27P, IMPDH1, FLNC, IRF5, STRIP2, LOC105375501, ENSG00000290319, EXOC4, AKR1B1, AGBL3, CNOT4, CREB3L2, TRIM24, ZC3HAV1L, UBN2, TBXAS1, RNU1-58P, NDUFB2, NDUFB2-AS1, DENND11, TRBV13,
TRBV30, ENSG00000289938, EPHB6, ZYX, FAM131B-AS2, EPHA1-AS1, ENSG00000290816, CUL1, ENSG00000286171, AC073140.2, ZNF783, KRABD3, AC004877.1, LOC728743, GIMAP8, GIMAP6, GIMAP5, ABCB8, AGAP3, SMARCD3, WDR86, KMT2C, FABP5P3, NOM1, ENSG00000233038,
ESYT2, FAM66B, CLDN23, C8orf74, NEIL2, FDFT1, LONRF1, ENSG00000253257, LOC102725080, MTUS1, ENSG00000271654, PSD3, LOC124900256, CSGALNACT1, INTS10, LZTS1, XPO7, DMTN, NUDT18, PDLIM2, RHOBTB2-AS1, TNFRSF10A, TNFRSF10A-DT, LOXL2, SLC25A37,
NKX3-1, DOCK5, BNIP3L, SDAD1P1, PBK, LOC100130612, DCTN6, DCTN6-DT, RBPMS-AS1, GTF2E2, AC068672.1, ENSG00000247134, RNF122, PLPBP, ADGRA2, LETM2, FGFR1, AC016813.1, AC009630.2, KAT6A, AC090739.1, RNF170, MIR4469, HGSNAT, ENSG00000289275,
LOC105375840, ENSG00000274310, XKR4, LYN, BPNT2, SDCBP, MTFR1, SGK3, CSPP1, COPS5, PREX2, LACTB2, XKR9, ENSG00000285579, MSC-AS1, MSC, TERF1, AC111149.1, UBE2W, ENSG00000258677, ENSG00000286113, LY96, RNU6-1300P, ZC2HC1A, ENSG00000286675,
IL7, ENSG00000285744, MRPS28, ZBTB10, LOC105375924, ZFAND1, SNX16, LINC02235, E2F5, ENSG00000260493, AC011773.1, CA13, ENSG00000258256, WWP1, OSGIN2, PIP4P2, CIBAR1, CIBAR1-DT, TMEM67, PDP1, MIR378D2HG, MIR378D2, INTS8, CCNE2, MTERF3,
ENSG00000253105, POP1, RIDA, STK3, RNF19A, AP003469.3, ZNF706, ENSG00000253320, ATP6V1C1, AP003550.1, EIF3E, EBAG9, EBAG9UORF, SYBU, TNFRSF11B, CCN3, AC108136.1, ATAD2, NTAQ1, RNF139, RNF139-DT, ZNF572, TRIB1, LINC00861, PCAT2,
PVT1, ENSG00000253720, LOC124902027, LOC124902026, ASAP1, ENSG00000289316, ST3GAL1, ENSG00000261220, ENSG00000289050, TRAPPC9, ENSG00000280326, PTK2, DENND3, THEM6, LNCOC1, RHPN1, RHPN1-AS1, MAFA, GFUS, SPATC1, ADCK5, CPSF1, AC233992.3, TONSL, PPP1R16A,
AC084125.3, ZNF16, AL158832.1, KANK1, RN7SL592P, VLDLR, VLDLR-AS1, PLPP6, RCL1, PDCD1LG2, ERMP1, BRD10, MIR4665, MAHAC, ZDHHC21, CCDC171, BNC2, ACER2, AL391834.3, FOCAD-AS1, MTAP, ENSG00000264545, TUBB8P1, TZMP1, NDUFB6,
SMU1, B4GALT1, B4GALT1-AS1, AQP3, SUGT1P1, AL356489.1, RN7SKP114, ENSG00000288949, RPP25L, LOC730098, AL162231.2, ENSG00000261215, ENSG00000288583, VCP, FANCG, PIGO, PIGO-AS1, ZBTB5, TRMT10B, PIP5K1B, KLF9, CEMIP2, ABHD17B, LINC01504, CARNMT1,
NMRK1, VPS13A, VPS13A-AS1, TLE4, ENSG00000237529, RMI1, GOLM1, ISCA1, GAS1RR, ENSG00000285907, AL355607.1, CARD19, LOC101927993, FAM120AOS, PHF2, PTPDC1, PTCH1, RNU6-1160P, AL133477.2, ZNF367, CDC14B, ZNF782, TDRD7, AL512590.3, TRMO,
AL499604.1, STX17, ENSG00000255145, CT70, FKTN, FKTN-AS1, ENSG00000289987, KLF4, ELP1, ABITRAM, TMEM245, DNAJC25, DNAJC25-GNG10, LRRC37A5P, ZFP37, WDR31, ENSG00000227482, COL27A1, AL138895.1, C5, DAB2IP, RABGAP1, ENSG00000286718, NR6A1, ZBTB43,
ZNF79, TTC16, PTRH1, ENG, NAIF1, PTGES2, PTGES2-DT, MIR199B, GOLGA2, SWI5, TRUB2, COQ4, SPTAN1, LOC101929270, NUP188, DOLK, SH3GLB2, LINC01503, ENSG00000224988, ENSG00000288956, FIBCD1, PRRC2B, UCK1, CFAP77, GTF3C4,
DDX31, MED22, RPL7A, SARDH, VAV2, BRD3, RXRA, PPP1R26, MRPS2, PIERCE1, CAMSAP1, NALT1, MIR4674, AGPAT2, SNHG7, TMEM141, ENSG00000272896, PHPT1, ENSG00000288873, TRAF2, MIR4479, ABCA2, ENSG00000279073, NPDC1, SSNA1,
ANAPC2, TPRN, TUBB4B, DPH7, ARRDC1, ENSG00000283411, CRLF2, P2RY8, LINC00102, STS, PUDP, MIR4767, TBL1X, WWC3, MSL3, ENSG00000282840, PRPS2, ZRSR2, DYNLT3, RNU7-7P, ENSG00000289570, BCOR, CXorf38, DIPK2B, KRABD4,
ZNF674-AS1, ZNF674, ZNF41, ENSG00000196741, ELK1, ZNF182, SPACA5, PQBP1, TIMM17B, PIM2, TFE3, MAGIX, PLP2, GSPT2, MAGED1, FAM156A, TSPYL2, HSD17B10, TRO, VCF2, MAGEH1, MIR4536-2, MIR4536-1, LOC105373244, SNX12,
IL2RG, ENSG00000285171, MED12, NONO, TAF1, CXCR3, XIST, ENSG00000278039, UPRT, ABCB7, COX7B, TAF9B, GPR174, ITM2A, TRMT2B, GLA, HNRNPH2, ARMCX3, ZMAT1, TCEAL8, TMSB15B, ENSG00000231728, ENSG00000288597, FAM199X, TSC22D3,
ENSG00000289365, TMEM164, WDR44, DOCK11, LINC01285, NKRF, ENSG00000289864, SEPTIN6, ENSG00000279601, RPL39, LOC107985694, UPF3B, MCTS1, C1GALT1C1, THOC2, XIAP, STAG2, OCRL, SASH3, SLC25A14, RBMX2, ENOX2, PHF6, MOSPD1, RTL8A,
ARHGEF6, ENSG00000291054, FMR1, FMR1-AS1, ENSG00000274086, EOLA1, ENSG00000241489, MIR2114, ABCD1, ENSG00000232725, IDH3G, SSR4, IRAK1, MIR718, FAM3A, G6PD, DKC1, VBP1, SPRY3, TMLHE, KLHL17, PERM1, LOC100288175, RNF223, C1orf159,
TNFRSF18, AL162741.1, TMEM278, VWA1, LINC01770, ATAD3A, SLC35E2B, NADK, GNB1-DT, TMEM52, ENSG00000233542, SKI, PEX10, ENSG00000289610, TTC34, MEGF6, GFOD3P, SMIM1, C1orf174, LINC01134, NPHP4, RNF207, ENSG00000226944, GPR153, ESPN,
ZBTB48, THAP3, CAMTA1, ENSG00000237436, ENSG00000237728, VAMP3, PER3, Z98884.1, ERRFI1, ENSG00000290109, SLC2A5, SPSB1, TMEM201, CLSTN1, CTNNBIP1, AL357140.4, PGD, CENPS, CENPS-CORT, AL139424.1, CORT, PEX14, ENSG00000272078, AL109811.1, DISP3,
DRAXIN, NPPA, ENSG00000275915, NPPB, RNU5E-1, AL021155.5, PLOD1, MFN2, AL096840.2, MIIP, DHRS3, ENSG00000288927, PDPN, AL357873.1, FHAD1, CASP9, DNAJC16, HSPB7, CLCNKA, EPHA2, SPATA21, RNU1-1, AL137802.2, LOC107985101, LOC105376805,
ATP13A2, PADI4, ACTL8, ENSG00000225387, ALDH4A1, SLC66A1, CAPZB, OTUD3, UBXN10, PLA2G2C, ENSG00000226664, LOC124903871, CAMK2N1, CDA, PINK1, MIR6084, LINC02596, RAP1GAP, USP48, WNT4, ENSG00000285873, ENSG00000279625, ZBTB40, RNU6-514P, RNU6-135P
